microRNA set: BBS1
Species: Homo sapiens
Database: miEAA, NPInter mature

microRNAs (12):
hsa-miR-615-3p, hsa-miR-632, hsa-miR-299-3p, hsa-miR-4288, hsa-miR-766-3p, hsa-miR-136-3p, hsa-miR-943, hsa-miR-571, hsa-miR-29b-2-5p, hsa-miR-105-3p, hsa-miR-581, hsa-miR-346
